GO term: platelet alpha granule
Species: Homo sapiens
Database: Gene Ontology annotations
Description: A secretory organelle found in blood platelets, which is unique in that it exhibits further compartmentalization and acquires its protein content via two distinct mechanisms: (1) biosynthesis predominantly at the megakaryocyte (MK) level (with some vestigial platelet synthesis) (e.g. platelet factor 4) and (2) endocytosis and pinocytosis at both the MK and circulating platelet levels (e.g. fibrinogen (Fg) and IgG).
Identifier: GO:0031091
Synonyms: platelet alpha-granule
Parent terms: is a secretory granule
Child terms with annotated genes: platelet alpha granule membrane (17); platelet alpha granule lumen (67)
Aspect: cellular component
Evidence codes: IBA biological aspect of ancestor; IDA direct assay; IEA electronic annotation; IMP mutant phenotype; NAS non-traceable author statement

Genes annotated directly (19):
- VAMP7 (vesicle associated membrane protein 7): located in, IDA PMID:22589474
- SERPINE2 (serpin family E member 2): located in, IDA PMID:19855083; IMP PMID:19855083
- SPARC (secreted protein acidic and cysteine rich): located in, IDA PMID:1737102
- APP (amyloid beta precursor protein): located in, IEA
- F5 (coagulation factor V): is active in, IBA | located in, IEA
- THBS2 (thrombospondin 2): located in, IDA PMID:1737102; IEA
- THBS1 (thrombospondin 1): located in, IDA PMID:6777381; IEA
- SERPINA5 (serpin family A member 5): located in, IDA PMID:9556620
- FGA (fibrinogen alpha chain): located in, IDA PMID:6777381
- PPBP (pro-platelet basic protein): located in, IDA PMID:10877842
- STXBP3 (syntaxin binding protein 3): located in, IDA PMID:12773094
- FGG (fibrinogen gamma chain): located in, IDA PMID:6777381
- TREML1 (triggering receptor expressed on myeloid cells like 1): located in, IDA PMID:15128762; IEA
- MMRN1 (multimerin 1): located in, IDA PMID:7642592
- STXBP1 (syntaxin binding protein 1): located in, IDA PMID:12773094
- FGB (fibrinogen beta chain): located in, IDA PMID:6777381
- APLP2 (amyloid beta precursor like protein 2): located in, IEA
- VPS33B (VPS33B late endosome and lysosome associated): located in, IDA PMID:16123220
- VWF (von Willebrand factor): located in, NAS PMID:9759493

Complexes and other annotated entities (3):
- 155 kDa platelet multimerin complex: located in, IDA PMID:7642592
- Multimerin-1 complex: located in, IDA PMID:7642592
- Platelet glycoprotein Ia* complex: located in, IDA PMID:7642592

Further genes annotated to more specific terms (72):
AHSG SYTL4 TIMP1 CD9 TMX3 TGFB3 PCYOX1L TMSB4X ORM2 TGFB1 ITGA2B SERPINF2 ORM1 ACTN1 PROS1 SRGN QSOX1 CYB5R1 PLG OLA1 TEX264 PF4 ACTN4 ITGB3 FERMT3
LEFTY2 APOOL EGF NHLRC2 ALDOA SELP SNCA TGFB2 LY6G6F FN1 CLU HGF PDGFB SERPINA3 A1BG LHFPL2 ISLR VEGFB VEGFA VEGFC VEGFD ALB CFD HRG CD36
SERPING1 F8 SCCPDH VTI1B PCDH7 PHACTR2 PECAM1 KNG1 SERPINA1 TOR4A F13A1 MAGED2 CYRIB PDGFA GTPBP2 A2M ACTN2 IGF2 SERPINE1 GAS6 IGF1 CD109
